autosomal recessive nonsyndromic deafness 122
Mus musculus, Alliance of Genome Resources disease annotations

An autosomal recessive nonsyndromic deafness characterized by postnatal onset of sensorineural hearing loss, affecting high frequencies first and progressing to deficits in all frequencies, that results in deafness by the second or third decade and has material basis in compound heterozygous mutation in the TMTC4 gene on chromosome 13q32.

Identifier: DOID:0070669
Synonyms: DEAFNESS, AUTOSOMAL RECESSIVE 122; DFNB122; HEARING LOSS, AUTOSOMAL RECESSIVE 122
Parent terms: is a autosomal recessive nonsyndromic deafness
Evidence codes: IEA electronic annotation; TAS traceable author statement

Associated genes (1):
- Tmtc4 (transmembrane and tetratricopeptide repeat containing 4): implicated via orthology, IEA based on TMTC4 (Hsa) | implicated, TAS (Tmtc4<em1Dkc>) PMID:37943620
